peptide transport
Candida albicans SC5314, Gene Ontology annotations

The directed movement of peptides, compounds of two or more amino acids where the alpha carboxyl group of one is bound to the alpha amino group of another, into, out of or within a cell, or between cells, by means of some agent such as a transporter or pore.

Identifier: GO:0015833
Parent terms: is a transport
Child terms with annotated genes: peptide secretion (1); oligopeptide transport (17)
Aspect: biological process
Evidence codes: IMP mutant phenotype

Genes annotated directly (2):
- FLU1 (Flu1p): acts upstream of or within, IMP PMID:23380720
- SSA2 (Hsp70 family chaperone): acts upstream of or within, IMP PMID:19006817

Further genes annotated to more specific terms (18):
- PTR22 (Ptr22p)
- SKY2
- HST6 (ATP-binding cassette alpha-factor transporter)
- OPT1 (oligopeptide transporter)
- MDL1 (ATP-binding cassette permease)
- OPT2 (Opt2p)
- OPT4 (Opt4p)
- MDL2 (Mdl2p)
- OPT8 (Opt8p)
- PTR2 (Ptr2p)
- YCF1 (ATP-binding cassette glutathione S-conjugate transporter)
- OPT5 (Opt5p)
- OPT3 (Opt3p)
- DAL5 (allantoate permease)
- OPT7 (Opt7p)
- DAL52 (Dal52p)
- DAL8 (Dal8p)
- DAL9 (Dal9p)
